Organism: Canis lupus familiaris
Source: Gene Ontology annotations
Aspect: biological process
Evidence codes: IEA electronic annotation

Genes annotated directly (1):
- LNPK (lunapark, ER junction formation factor): involved in, IEA

GO term: endoplasmic reticulum tubular network maintenance
The organization process that preserves the endoplasmic reticulum (ER) tubular network in a stable functional or structural state. The ER tubular network is the ER part that comprises the membranes with high curvature in cross-section.
Identifier: GO:0071788
Synonyms: ER tubular network maintenance
Parent terms: is a cellular component maintenance; is a endoplasmic reticulum tubular network organization
